# NONHSAG027301

Organism: Homo sapiens
Source: miEAA, NPInter mature

microRNAs (5):
- hsa-miR-3529-5p
- hsa-miR-379-3p
- hsa-miR-296-3p
- hsa-miR-486-3p
- hsa-miR-758-3p
